Organism: Caenorhabditis elegans
Source: Alliance of Genome Resources disease annotations
Evidence codes: IEA electronic annotation

Associated genes (15):
- alr-1 (Homeobox ARX homolog alr-1): implicated via orthology, IEA based on ALX4 (Hsa)
- ceh-53 (Homeobox domain-containing protein): implicated via orthology, IEA based on ALX4 (Hsa)
- cyd-1 (G1/S-specific cyclin-D): marker via orthology, IEA based on CCND1 (Hsa)
- egrh-1 (Early growth response factor homolog 1): marker via orthology, IEA based on EGR1 (Hsa)
- egrh-2 (C2H2-type domain-containing protein): marker via orthology, IEA based on EGR1 (Hsa)
- F56A4.3 (GST N-terminal domain-containing protein): implicated via orthology, IEA based on GSTP1 (Hsa)
- F56A4.4 (GST N-terminal domain-containing protein): implicated via orthology, IEA based on GSTP1 (Hsa)
- gst-1 (Glutathione S-transferase P): implicated via orthology, IEA based on GSTP1 (Hsa)
- gst-10 (Glutathione S-transferase P 10;glutathione transferase): implicated via orthology, IEA based on GSTP1 (Hsa)
- gst-23 (Glutathione S-transferase): implicated via orthology, IEA based on GSTP1 (Hsa)
- gst-25 (Glutathione S-transferase): implicated via orthology, IEA based on GSTP1 (Hsa)
- gst-41 (glutathione transferase): implicated via orthology, IEA based on GSTP1 (Hsa)
- let-23 (Receptor tyrosine-protein kinase let-23;receptor protein-tyrosine kinase): implicated via orthology, IEA based on EGFR (Hsa), Egfr (Rno) | marker via orthology, IEA based on EGFR (Hsa)
- let-60 (Ras protein let-60): implicated via orthology, IEA based on Kras (Rno)
- Y45G12C.3 (GST N-terminal domain-containing protein): implicated via orthology, IEA based on GSTP1 (Hsa)

Disease: bronchiolo-alveolar adenocarcinoma
A lung adenocarcinoma characterized by a predominantly lepidic pattern and 5 mm or less invasion in greatest dimension.
Identifier: DOID:4926
Synonyms: alveolar adenocarcinoma; alveolar adenocarcinomas; alveolar carcinoma; alveolar carcinomas; Alveolar Cell Carcinoma; bronchioalveolar carcinoma
Parent terms: is a lung adenocarcinoma
